Organism: Canis lupus familiaris
Source: Gene Ontology annotations
Aspect: molecular function
Evidence codes: IBA biological aspect of ancestor; IEA electronic annotation

Genes annotated directly (2):
- NTMT1: enables, IEA
- NTMT2: enables, IBA; IEA

GO term: N-terminal protein N-methyltransferase activity
Catalysis of the transfer of a methyl group from S-adenosyl-L-methionine (AdoMet) to the alpha-amino group of the N-terminal amino or imino acid residue of a protein substrate. For example, yeast Tae1p and mammalian family member METTL11A preferentially modify the N-terminal residue of substrates with the N-terminal sequence X-Pro-Lys, where X can be Pro, Ala, or Ser.
Identifier: GO:0071885
Parent terms: is a protein methyltransferase activity; is a S-adenosylmethionine-dependent methyltransferase activity
